Organism: Homo sapiens
Source: BloodGen3 blood transcription modules
Method: co-expression across 16 blood transcriptome conditions

Genes (15):
- ALKBH8 (alkB homolog 8, tRNA methyltransferase)
- ARK2C (arkadia (RNF111) C-terminal like ring finger ubiquitin ligase 2C)
- BRD10 (bromodomain containing 10)
- CDK11A (cyclin dependent kinase 11A)
- ELF2 (E74 like ETS transcription factor 2)
- GPRIN3 (GPRIN family member 3)
- IKZF3 (IKAROS family zinc finger 3)
- HS.135282
- N4BP2 (NEDD4 binding protein 2)
- RNF157 (ring finger protein 157)
- SCML1 (Scm polycomb group protein like 1)
- TRIM52 (tripartite motif containing 52)
- WDR73 (WD repeat domain 73)
- ZNF234 (zinc finger protein 234)
- ZNF644 (zinc finger protein 644)

Module: M15.124
Module aggregate: A3
